Organism: Drosophila melanogaster
Source: Alliance of Genome Resources curated wild-type expression

Genes expressed here (5):
- ple (pale): (adult stage, in situ reporter) PMID:19597562; (adult stage, in situ reporter) PMID:21165178; 10 more
- Ddc (Dopa decarboxylase): (adult stage, in situ reporter) PMID:20376353; (adult stage, in situ reporter) PMID:29642019
- Ets96B (Ets96B): (adult stage, in situ reporter) PMID:27280443
- DAT (Dopamine transporter): (adult stage, in situ reporter) PMID:29642019
- Septin4 (Septin 4): (adult stage, RNA in situ) PMID:18028112

Structure: dopaminergic PPM1 neuron
Dopaminergic neuron whose cell body is located in a small cluster along the dorsoventral midline of the posterior superior medial protocerebrum of the adult brain.
Identifier: FBbt:00100216
Synonyms: PPM1; PPM1 cluster neuron; protocerebral posteriomedial dopaminergic neuron 1; protocerebral posterior medial dopaminergic neuron 1; TH-positive posterior medial cluster 1 neuron
Parent terms: is a supraesophageal ganglion neuron; is a adult dopaminergic neuron; is a adult CNS neuron; part of adult brain
